S-(hydroxymethyl)glutathione dehydrogenase (NAD+) activity
Rattus norvegicus, Gene Ontology annotations

Catalysis of the reaction: S-(hydroxymethyl)glutathione + NAD+ = S-formylglutathione + NADH + H+.

Identifier: GO:0106322
Parent terms: is a S-(hydroxymethyl)glutathione dehydrogenase [NAD(P)+] activity
Aspect: molecular function
Evidence codes: IEA electronic annotation; ISO sequence orthology; ISS sequence or structural similarity

Genes annotated directly (1):
- Adh5 (alcohol dehydrogenase 5 (class III), chi polypeptide): enables, ISS; IEA; ISO
